Phenotype: Elevated circulating insulin-like growth factor-binding protein acid labile subunit concentration
Species: Homo sapiens
Database: Human Phenotype Ontology gene annotations
Description: The concentration of insulin-like growth factor-binding protein acid labile subunit in the blood circulation is above the upper limit of normal.
Identifier: HP:0034184
Synonyms: Elevated insulin-like growth factor-binding protein complex acid labile subunit concentration; Elevated insulin-like growth factor-binding protein complex acid labile subunit level; Elevated insulin-like growth factor-binding protein complex acid labile subunit level in blood; Increased circulating IGFALS contration; Increased insulin-like growth factor-binding protein complex acid labile subunit concentration; Increased insulin-like growth factor-binding protein complex acid labile subunit level
Parent terms: is a Abnormal circulating insulin-like growth factor-binding protein acid labile subunit concentration

Genes with this phenotype in their diseases (1):
- PAPPA2 (pappalysin 2): Short stature, Dauber-Argente type (OMIM:619489, 2/2)
